# GIPC1

Organism: Homo sapiens
Source: miEAA, NPInter mature

microRNAs (20):
hsa-miR-1193, hsa-miR-149-3p, hsa-miR-185-3p, hsa-miR-1976, hsa-miR-2861, hsa-miR-3120-3p, hsa-miR-3153, hsa-miR-376a-5p, hsa-miR-4306, hsa-miR-4320, hsa-miR-4458, hsa-miR-4500, hsa-miR-491-3p, hsa-miR-545-3p, hsa-miR-548d-3p, hsa-miR-550a-5p, hsa-miR-589-3p, hsa-miR-922, hsa-miR-92a-2-5p, hsa-miR-98-5p
